# chemorepulsion involved in postnatal olfactory bulb interneuron migration (GO:0021836)

Organism: Mus musculus
Source: miEAA, GO Annotations indirect mature

microRNAs (9):
mmu-miR-148a-3p mmu-miR-148b-3p mmu-miR-152-3p mmu-miR-19b-3p mmu-miR-297a-5p mmu-miR-301b-3p mmu-miR-3065-5p mmu-miR-340-5p mmu-miR-541-5p
